# absent vomer bone

Organism: Mus musculus
Source: Mouse Genome Informatics, Mammalian Phenotype annotations of single-gene genotypes

missing triangular flat bone of the nasal septum

Genes whose perturbation gives this phenotype (2):
- Apaf1 (apoptotic peptidase activating factor 1): Apaf1<Gt(IRESBetageo)XIX18Pgr>/Apaf1<Gt(IRESBetageo)XIX18Pgr> PMID:9753320
- Mn1 (Mn1 proto-oncogene, transcriptional regulator): Mn1<tm1Ecz>/Mn1<tm1Ecz> PMID:15870292

Identifier: MP:0000099
Synonyms: absence of vomer bone
Parent terms: is a abnormal vomer bone morphology; is a decreased facial bone number
